Organism: Homo sapiens
Source: Harmonizome dataset Rummagene Transcription Factor Associations 2026
Set type: transcription factor
Association: gene-transcription factor associations from automated text-mining of biomedical literature
Measurement: association by text-mining

Genes (45):
ZNF280D, ZNF282, ZNF283, ZNF302, ZNF319, ZNF322, ZNF326, ZNF334, ZNF33B, ZNF345, ZNF385A, ZNF398, ZNF407, ZNF408, ZNF414, ZNF420, ZNF433, ZNF449, ZNF451, ZNF461, ZNF480, ZNF487, ZNF507, ZNF510, ZNF512,
ZNF518A, ZNF524, ZNF543, ZNF562, ZNF566, ZNF569, ZNF574, ZNF577, ZNF579, ZNF596, ZNF598, ZNF608, ZNF626, ZNF628, ZNF638, ZNF639, ZNF641, ZNF644, ZNF654, ZNF668

Gene set: PMC12211054-spectrum.00100-25-s0002.pdf-80-ZNF28_ZNF28
Study: PMC12211054
